Organism: Homo sapiens
Source: Enrichr library PFOCR Pathways 2023
Set type: genes read from a pathway figure of a published paper
Resource: https://pfocr.wikipathways.org/

Genes (18):
- TNF (tumor necrosis factor)
- STAT3 (signal transducer and activator of transcription 3)
- IL15 (interleukin 15)
- JAK3 (Janus kinase 3)
- RIPK1 (receptor interacting serine/threonine kinase 1)
- BCL2 (BCL2 apoptosis regulator)
- PTPN6 (protein tyrosine phosphatase non-receptor type 6)
- IFNAR1 (interferon alpha and beta receptor subunit 1)
- RELB (RELB proto-oncogene, NF-kB subunit)
- TNFRSF1A (TNF receptor superfamily member 1A)
- IL21R (interleukin 21 receptor)
- TRAF2 (TNF receptor associated factor 2)
- IFNAR2 (interferon alpha and beta receptor subunit 2)
- NFKBIE (NFKB inhibitor epsilon)
- NFKB2 (nuclear factor kappa B subunit 2)
- IL21 (interleukin 21)
- MAP3K14 (mitogen-activated protein kinase kinase kinase 14)
- JAK1 (Janus kinase 1)

Gene set: PMC3393821 F2
Study: PMC3393821
